negative regulation of cell motility
Bos taurus, Gene Ontology annotations

Any process that stops, prevents, or reduces the frequency, rate or extent of cell motility.

Identifier: GO:2000146
Synonyms: negative regulation of cell locomotion; negative regulation of movement of a cell
Parent terms: is a negative regulation of locomotion; is a negative regulation of cellular process; is a regulation of cell motility
Regulates: negatively regulates cell motility
Child terms with annotated genes: negative regulation of cell migration (128)
Aspect: biological process
Evidence codes: IEA electronic annotation; ISS sequence or structural similarity

Genes annotated directly (2):
- GATA3 (GATA binding protein 3): involved in, ISS
- NHERF1 (NHERF family PDZ scaffold protein 1): involved in, ISS; IEA

Genes annotated directly: involved in, IEA (4):
- AP1AR (adaptor related protein complex 1 associated regulatory protein)
- CCDC125 (coiled-coil domain containing 125)
- FBLN1 (fibulin 1)
- WAS (WASP actin nucleation promoting factor)

Further genes annotated to more specific terms (128):
C5, CCL2, RECK, EPHA4, RNF20, CDH1, WNT4, PFN2, MMRN2, PLXNB3, A0AAF6ZA83, KRIT1, BCR, A0AAF6ZDH4, CORO1B, IL27RA, DUSP1, RHOB, SRGAP3, FIGNL2, ADGRB1, GTPBP4, KANK1, HDAC5, MYOCD,
APOD, DAG1, RIPOR2, ABHD2, EVL, PTPRG, CD69, HOXA7, DLG5, ZMYND8, PTPRU, GDF2, CSNK2B, TIMP1, ATP2B4, MAPK15, NOTCH1, VASH1, AKT1, TGFB1, DAB2IP, MACIR, ARPIN, CYP1B1, DSG3,
PHLDB2, JUP, GJA1, IGFBP5, MIA3, LRCH1, PTPRT, TGFBR3, JAG1, STK24, DUSP10, NAV3, DNAJA4, ANGPT4, IGFBP3, COL3A1, ADIPOQ, NDRG4, SCAI, LIMA1, HYAL2, ADAM15, TMSB4, DPEP1, MITF,
BMP10, TBXA2R, SRGAP1, DLC1, TP53INP1, EPPK1, SRGAP2, NODAL, RAP2A, CLDN19, GADD45A, ACVRL1, SYNJ2BP, GDF15, RAC1, LDLRAD4, EMILIN1, FUZ, PODN, APOH, CLDN3, EMILIN2, CD74, FOXO3, PTPN23,
CLIC4, STK26, ADARB1, THBS1, HRG, ACVR1C, DACH1, DNAI3, MIR124A-1, KLF4, SULF1, NBL1, ENG, PTPRJ, PTGER4, NGFR, CHRD, ITGB1BP1, ADGRG1, RAP2C, GSK3B, CITED2, APOE, IL4, PTPRM,
MIIP, SPRED1, FGF2
